Gene set: abnormal rod and cone electroretinograms
Species: Homo sapiens
Database: Harmonizome dataset HPO Gene-Disease Associations
Description: An abnormality of the combined rod-and-code response on electroretinogram. (Human Phenotype Ontology, HP_0008323)
Link: http://compbio.charite.de/hpoweb/showterm?id=HP:0008323
Set type: phenotype
Association: gene-phenotype associations by mapping disease genes to disease phenotypes
Measurement: association by data aggregation

Genes (13):
- AIPL1 (AIP like 1 HSP90 co-chaperone)
- CACNA1F (calcium voltage-gated channel subunit alpha1 F)
- CERKL (CERK like autophagy regulator)
- CLRN1 (clarin 1)
- IMPDH1 (inosine monophosphate dehydrogenase 1)
- MFRP (membrane frizzled-related protein)
- NR2E3 (nuclear receptor subfamily 2 group E member 3)
- PDE6B (phosphodiesterase 6B)
- RP1 (RP1 axonemal microtubule associated)
- RP9 (RP9 pre-mRNA splicing factor)
- RPGRIP1 (RPGR interacting protein 1)
- TTC8 (tetratricopeptide repeat domain 8)
- ZNF513 (zinc finger protein 513)
